DOXORUBICIN HYDROCHLORIDE
Homo sapiens, DGIdb

Targets (148):
- ABCA1 (ATP binding cassette subfamily A member 1): PharmGKB
- ABCB1 (ATP binding cassette subfamily B member 1): NCI
- ABCB11 (ATP binding cassette subfamily B member 11): PharmGKB
- ABCC10 (ATP binding cassette subfamily C member 10): PharmGKB
- ABCC3 (ATP binding cassette subfamily C member 3): DTC, PharmGKB
- ABCC4 (ATP binding cassette subfamily C member 4 (PEL blood group)): PharmGKB
- ABCC5 (ATP binding cassette subfamily C member 5): PharmGKB
- ABCC9 (ATP binding cassette subfamily C member 9): PharmGKB
- ABCG2 (ATP binding cassette subfamily G member 2 (JR blood group)): PharmGKB
- AFP (alpha fetoprotein): NCI
- AKR1C3 (aldo-keto reductase family 1 member C3): PharmGKB
- AKR7A2 (aldo-keto reductase family 7 member A2): PharmGKB
- ALDH3A1 (aldehyde dehydrogenase 3 family member A1): PharmGKB
- ALK (ALK receptor tyrosine kinase): JAX-CKB, NCI
- APAF1 (apoptotic peptidase activating factor 1): DTC
- APEX1 (apurinic/apyrimidinic endodeoxyribonuclease 1): DTC
- AR (androgen receptor): DTC
- ATM (ATM serine/threonine kinase): CIViC, PharmGKB
- ATXN2 (ataxin 2): DTC
- BAX (BCL2 associated X, apoptosis regulator): NCI
- BAZ2B (bromodomain adjacent to zinc finger domain 2B): DTC
- BCL2 (BCL2 apoptosis regulator): NCI
- BDNF (brain derived neurotrophic factor): NCI
- BIRC5 (baculoviral IAP repeat containing 5): NCI
- BLM (BLM RecQ like helicase): DTC
- BMP7 (bone morphogenetic protein 7): PharmGKB
- BRAF (B-Raf proto-oncogene, serine/threonine kinase): JAX-CKB
- BRCA1 (BRCA1 DNA repair associated): DTC, NCI
- CASP3 (caspase 3): PharmGKB
- CAST (calpastatin): NCI
- CBR1 (carbonyl reductase 1): PharmGKB
- CCND1 (cyclin D1): PharmGKB
- CD274 (CD274 molecule): JAX-CKB
- CDKN1B (cyclin dependent kinase inhibitor 1B): NCI
- CLCN6 (Cl-/H+ antiporter 6): PharmGKB
- COL1A2 (collagen type I alpha 2 chain): PharmGKB
- CPT1A (carnitine palmitoyltransferase 1A): PharmGKB
- CYBA (cytochrome b-245 alpha chain): PharmGKB
- CYP1A1 (cytochrome P450 family 1 subfamily A member 1): NCI
- CYP1A2 (cytochrome P450 family 1 subfamily A member 2): DTC
- CYP1B1 (cytochrome P450 family 1 subfamily B member 1): PharmGKB
- CYP2C19 (cytochrome P450 family 2 subfamily C member 19): DTC, PharmGKB
- CYP2C9 (cytochrome P450 family 2 subfamily C member 9): DTC
- CYP2D6 (cytochrome P450 family 2 subfamily D member 6 (gene/pseudogene)): DTC
- CYP2J2 (cytochrome P450 family 2 subfamily J member 2): PharmGKB
- CYP3A4 (cytochrome P450 family 3 subfamily A member 4): PharmGKB
- DNMT3A (DNA methyltransferase 3 alpha): JAX-CKB
- DOK5 (docking protein 5): PharmGKB
- EDN1 (endothelin 1): NCI
- EHMT2 (euchromatic histone lysine methyltransferase 2): DTC
- ERCC1 (ERCC excision repair 1, endonuclease non-catalytic subunit): PharmGKB
- ERCC2 (ERCC excision repair 2, TFIIH core complex helicase subunit): PharmGKB
- ESR1 (estrogen receptor 1): DTC
- FANCD2 (FA complementation group D2): DTC
- FASLG (Fas ligand): PharmGKB
- FCGR2A (Fc gamma receptor IIa): PharmGKB
- FCGR3A (Fc gamma receptor IIIa): NCI, PharmGKB
- FCGR3B (Fc gamma receptor IIIb): NCI
- FLT3 (fms related receptor tyrosine kinase 3): JAX-CKB
- G6PD (glucose-6-phosphate dehydrogenase): PharmGKB
- GABPA (GA binding protein transcription factor subunit alpha): NCI
- GADD45A (growth arrest and DNA damage inducible alpha): NCI
- GALNT14 (polypeptide N-acetylgalactosaminyltransferase 14): PharmGKB
- GATA3 (GATA binding protein 3): PharmGKB
- GPX3 (glutathione peroxidase 3): PharmGKB
- GSR (glutathione-disulfide reductase): NCI
- GSTA2 (glutathione S-transferase alpha 2): PharmGKB
- GSTM1 (glutathione S-transferase mu 1): PharmGKB
- GSTM3 (glutathione S-transferase mu 3): PharmGKB
- H2AX (H2A.X variant histone): NCI
- HSP90AA1 (heat shock protein 90 alpha family class A member 1): DTC
- HSP90AB1 (heat shock protein 90 alpha family class B member 1): DTC
- IDH1 (isocitrate dehydrogenase (NADP(+)) 1): DTC
- IGHMBP2 (immunoglobulin mu DNA binding protein 2): PharmGKB
- IL11 (interleukin 11): NCI
- KLC3 (kinesin light chain 3): PharmGKB
- KMT2A (lysine methyltransferase 2A): JAX-CKB
- KRT20 (keratin 20): NCI
- LINC00251 (long independently transcribed non-coding RNA 251): PharmGKB
- LRP1B (LDL receptor related protein 1B): CIViC
- MAPK1 (mitogen-activated protein kinase 1): DTC
- MAPK14 (mitogen-activated protein kinase 14): NCI
- MAPT (microtubule associated protein tau): DTC
- MDM2 (MDM2 proto-oncogene): JAX-CKB
- MGMT (O-6-methylguanine-DNA methyltransferase): NCI
- MSH2 (mutS homolog 2): PharmGKB
- MTHFD1 (methylenetetrahydrofolate dehydrogenase, cyclohydrolase and formyltetrahydrofolate synthetase 1): PharmGKB
- MTR (5-methyltetrahydrofolate-homocysteine methyltransferase): PharmGKB
- MYB (MYB proto-oncogene, transcription factor): NCI
- MYOD1 (myogenic differentiation 1): NCI
- NFE2L2 (NFE2 like bZIP transcription factor 2): DTC, NCI
- NQO1 (NAD(P)H quinone dehydrogenase 1): NCI, PharmGKB
- NR1H4 (nuclear receptor subfamily 1 group H member 4): DTC
- NR1I2 (nuclear receptor subfamily 1 group I member 2): PharmGKB
- NT5E (5'-nucleotidase ecto): NCI
- NTRK2 (neurotrophic receptor tyrosine kinase 2): NCI
- PAX8 (paired box 8): DTC
- PIK3CA (phosphatidylinositol-4,5-bisphosphate 3-kinase catalytic subunit alpha): JAX-CKB, NCI
- PIK3CB (phosphatidylinositol-4,5-bisphosphate 3-kinase catalytic subunit beta): NCI
- PIK3CG (phosphatidylinositol-4,5-bisphosphate 3-kinase catalytic subunit gamma): NCI
- PLG (plasminogen): NCI
- PNPLA3 (patatin like domain 3, 1-acylglycerol-3-phosphate O-acyltransferase): PharmGKB
- POLB (DNA polymerase beta): DTC
- POLH (DNA polymerase eta): DTC
- POLK (DNA polymerase kappa): DTC
- PPARD (peroxisome proliferator activated receptor delta): DTC
- PPM1D (protein phosphatase, Mg2+/Mn2+ dependent 1D): DTC
- RALBP1 (ralA binding protein 1): NCI
- RARA (retinoic acid receptor alpha): NCI
- RECQL (RecQ like helicase): DTC
- RPSA (ribosomal protein SA): NCI
- RXRA (retinoid X receptor alpha): DTC
- S100A4 (S100 calcium binding protein A4): DTC
- SDHB (succinate dehydrogenase complex iron sulfur subunit B): NCI
- SERPINA6 (serpin family A member 6): PharmGKB
- SETD4 (SET domain containing 4): PharmGKB
- SLC13A3 (solute carrier family 13 member 3): PharmGKB
- SLC15A1 (solute carrier family 15 member 1): PharmGKB
- SLC22A17 (solute carrier family 22 member 17): PharmGKB
- SLC22A7 (solute carrier family 22 member 7): PharmGKB
- SLCO1B1 (solute carrier organic anion transporter family member 1B1): PharmGKB
- SLCO4C1 (solute carrier organic anion transporter family member 4C1): PharmGKB
- SLCO6A1 (solute carrier organic anion transporter family member 6A1): PharmGKB
- SMAD3 (SMAD family member 3): DTC
- SNCA (synuclein alpha): DTC
- SOD2 (superoxide dismutase 2): PharmGKB
- SP3 (Sp3 transcription factor): NCI
- SRC (SRC proto-oncogene, non-receptor tyrosine kinase): NCI
- STAT6 (signal transducer and activator of transcription 6): DTC
- TAF1 (TATA-box binding protein associated factor 1): NCI
- TET2 (tet methylcytosine dioxygenase 2): JAX-CKB
- TGFB1 (transforming growth factor beta 1): NCI
- TGM2 (transglutaminase 2): NCI
- THRB (thyroid hormone receptor beta): DTC
- TOP1 (DNA topoisomerase I): DTC
- TOP2A (DNA topoisomerase II alpha): inhibitor; ChEMBL, ClearityFoundationClinicalTrial, DTC, GuideToPharmacology, TEND, TTD, TdgClinicalTrial
- TOP2B (DNA topoisomerase II beta): inhibitor; ClearityFoundationClinicalTrial
- TP53 (tumor protein p53): CGI, CIViC, DTC, JAX-CKB, PharmGKB
- TPMT (thiopurine S-methyltransferase): PharmGKB
- UGT1A1 (UDP glucuronosyltransferase family 1 member A1): PharmGKB
- USP1 (ubiquitin specific peptidase 1): DTC
- WRN (WRN RecQ like helicase): DTC
- XDH (xanthine dehydrogenase): PharmGKB
- XIAP (X-linked inhibitor of apoptosis): NCI
- XPC (XPC complex subunit, DNA damage recognition and repair factor): PharmGKB
- XRCC1 (X-ray repair cross complementing 1): PharmGKB
- YWHAG (tyrosine 3-monooxygenase/tryptophan 5-monooxygenase activation protein gamma): DTC
- ZEB1 (zinc finger E-box binding homeobox 1): CIViC
